# Decreased circulating renin level

Organism: Homo sapiens
Source: Enrichr library DisGeNET
Set type: genes associated with a disease
Resource: https://www.disgenet.org

Genes (9):
- AVPR2 (arginine vasopressin receptor 2)
- CACNA1D (calcium voltage-gated channel subunit alpha1 D)
- CYP11B1 (cytochrome P450 family 11 subfamily B member 1)
- CYP17A1 (cytochrome P450 family 17 subfamily A member 1)
- HSD11B2 (hydroxysteroid 11-beta dehydrogenase 2)
- KCNJ5 (potassium inwardly rectifying channel subfamily J member 5)
- NR3C2 (nuclear receptor subfamily 3 group C member 2)
- SCNN1B (sodium channel epithelial 1 subunit beta)
- SCNN1G (sodium channel epithelial 1 subunit gamma)
